InterPro Predicted Protein Domain Annotations
Organism: Homo sapiens
Source: Harmonizome
Protein domains predicted for gene products based on sequence similarity to known domain signatures

Synapsin, conserved site: SYN1, SYN2, SYN3
Integrin beta-like protein 1: ITGBL1
Sodium:neurotransmitter symporter, creatine: SLC6A8
Testis-specific gene 13 protein: TSGA13
Histone deacetylase complex subunit SAP30/SAP30-like: SAP30, SAP30L
Ribosomal protein S2, bacteria/mitochondria/plastid: MRPS2
Interleukin-5: IL5
Solute carrier family 26 member 6: SLC26A6
Protein of unknown function DUF4573: ERICH5
Ornithine cyclodeaminase, N-terminal: CRYM
Neurogenesis glycoprotein: OLFM1, OLFM2, OLFM3
Fibroblast growth factor 8: FGF8
Proline-tRNA ligase, class IIa: PARS2
Leucine-rich repeat-containing 41: LRRC41
Chloride channel ClC-5: CLCN5
Transient receptor potential channel, canonical 3: TRPC3
Sodium/potassium/calcium exchanger 5: SLC24A5
Actin-related protein T2: ACTRT2
Kita-kyushu lung cancer antigen 1: CT83
Dihydroorotase, conserved site: CAD, CD101
Alpha-1B-glycoprotein/leukocyte immunoglobulin-like receptor: A1BG, LILRA1, LILRA2, LILRA3, LILRA4, LILRB3
Fido domain: FICD
Iron sulphur-containing domain, CDGSH-type, subfamily: CISD1, CISD2, CISD3
Acyl transferase domain: FASN, MCAT
Potassium channel, voltage-dependent, EAG: KCNH1, KCNH5
cAMP-responsive element-binding protein 1: CREB1
Cro/C1-type helix-turn-helix domain: EDF1
TATA box binding protein associated factor (TAF): TAF6, TAF6L
Coiled-coil domain containing protein 109, C-terminal: MCUB, MCU
Solute carrier family 35 member SLC35F1/F2/F6: SLC35F1, SLC35F2, SLC35F6
